# L-tryptophan

Organism: Homo sapiens
Source: DSigDB
Evidence: PubChem bioassay activity

Targets (3):
- BAZ2B (bromodomain adjacent to zinc finger domain 2B): Potency 50.1187 uM
- AHR (aryl hydrocarbon receptor): AhR Potency (uM) 22.5614 uM; Potency 30.669 uM
- EHMT2 (euchromatic histone lysine methyltransferase 2): Potency 8.4368 uM
